Transcription factor: ZGLP1 (zinc finger GATA like protein 1)
Species: Homo sapiens
Database: ChEA3 tissue library, adipose
Content: genes co-expressed with the factor in samples of this tissue

Co-expressed genes (300):
LIME1 PAXX BRICD5 HSPB1 RTL8C RP4-583P15.15 SAMD10 RING1 PTMS ATG4B SIRT6 CALML6 YIPF3 UCN FAM89B C11orf68 AKT1S1 GPR137 CCDC154 CUEDC1 TMUB1 TMEM79 UBALD1 KLHL17 IDUA
KPTN SLC75A1 RFNG GS1-393G12.13 SMPD4 AJM1 MYPOP FBXL6 CCS RER1 KIFC2 COASY ACD ADAMTS13 MOSPD3 EMD ARMC12 NSMF PCED1A CUTA FOXD4 SF3B4 SLC39A13 SLC33A2 GPAA1
ATP5IF1 EEFSEC RPLP1 ZNF579 ASIC3 MADCAM1 SLC39A1 RBCK1 RNF208 INPPL1 BMP1 HAUS7 DDA1 RTL8B MOGS TELO2 CDK2AP2 U2AF2 PRR22 GIPC1 COMT QTRT1 ARHGDIA AC112497.1 ZFPL1
ZFTRAF1 HDAC10 SDF4 RBM42 LMF2 IKBKG MIIP SPSB2 SRRT CATSPERQ ATP6AP1 NDOR1 C8orf58 RALY GDI1 TRAF2 LZTR1 CHMP1A SCNN1D TMEM175 BANF1 FASTK TSPAN4 RHOT2 PTOV1
PRR14 TAF6 ZGPAT CCDC137 NAA10 POLR2L AC005077.14 NAGLU SF3A2 RAB11B CHID1 UBE2J2 TRMT61A HGFAC TSPO ROGDI NAXD FAM234A TPRA1 MEN1 NAT9 SDR39U1 SPOUT1 TCF3 TSC22D4
TMEM115 ARSA SSNA1 CAVIN3 HMG20B SOCS1 ERAL1 CLPTM1 SSBP4 ZNF768 SMARCD3 PYCR2 SCAMP3 DMPK CTSA ZNF692 RUSC1 MST1P2 DPAGT1 MRPL38 TRMT2A TRMT1 TBCB PFN1 DXO
RNASEK C6orf136 TMEM150A RP4-740C4.5 CDPF1 ARFGAP1 SNRPC VPS28 CCDC106 FIZ1 SERF2 B3GAT3 SYDE1 PTDSS2 LYPLA2 PUF60 JOSD2 GNG5 TSNAXIP1 THAP8 UBXN6 C20orf96 RANBP3 DND1 RPL8
SLC4A11 WRAP73 MAGED2 MUS81 DOHH PHPT1 SLC39A7 REXO4 DNAJC30 TMEM214 ZDHHC8 CDC37 CARD9 ELOB ZFYVE19 ATP13A1 EDF1 HCFC1R1 SEPTIN5 GET4 ZNF784 PDAP1 HM13 DAPK3 MIB2
RRAS TSPAN17 GPR108 C19orf81 CORO1B RELA MCRIP1 ZNF775 P2RY11 MRPL12 TMEM259 CCDC124 PIGQ TMEM81 UCKL1 DPM2 RTL8A EMC6 MLF2 TYK2 FDX2 LEMD2 AC018755.16 MDH2 SIRT7
ZCCHC3 CYB5R3 GNB3 DNASE1L2 TOLLIP SHISA5 TMEM86B AGTRAP CDC42EP1 CFAP184 HCG4P3 C1orf122 C1orf35 ARHGAP39 ARF1 RHBDL1 CD2BP2 INHA SART1 SLC35A2 CUEDC2 AIP RP13-608F4.5 HMBS ATF6B
AC068134.10 WDR83OS GFUS SPRN MLST8 TMED9 DPP7 CENPT TRIR RRS1 BBLN ARL2 SSR4P1 WDR5 TEKTIP1 SCYL1 GNB2 CIB1 PNKP OBSL1 CTA-963H5.5 INKA1 TSR3 POLR3H YIPF2
HRAS C17orf100 STARD3 SEC61B SLC4A2 RP11-5A19.5 C1orf159 LIN7B ZYX PLXNB2 DUSP23 ARF5 ETHE1 CFL1 CKB MRPL28 MZT2B TRIM62 ZNF865 EFEMP2 SGSM3 DNLZ CIAO2B MGAT4B TADA3
